Disease: BH4-deficient hyperphenylalaninemia D
Species: Mus musculus
Database: Alliance of Genome Resources disease annotations
Description: A tetrahydrobiopterin (BH4)-deficient hyperphenylalaninemia that is characterized by mild transient hyperphenylalaninemia often detected by newborn screening and that has material basis in homozygous or compound heterozygous mutation in the PCBD gene, which encodes an enzyme involved in the salvage pathway for BH4, on chromosome 10q22.
Identifier: DOID:0081131
Synonyms: CADH deficiency; HPABH4D; HYPERPHENYLALANINEMIA, TETRAHYDROBIOPTERIN-DEFICIENT, DUE TO PTERIN-4-ALPHA-CARBINOLAMINE DEHYDRATASE DEFICIENCY; Hyperphenylalaninemia with Primapterinuria; PCBD DEFICIENCY; pterin-4 alpha-carbinolamine dehydratase 1 deficiency
Parent terms: is a autosomal recessive disease; is a tetrahydrobiopterin (BH4)-deficient hyperphenylalaninemia; is a phenylketonuria
Evidence codes: IEA electronic annotation

Associated genes (1):
- Pcbd1 (pterin 4 alpha carbinolamine dehydratase/dimerization cofactor of hepatocyte nuclear factor 1 alpha (TCF1) 1): implicated via orthology, IEA based on PCBD1 (Hsa)
